ZNF395
Homo sapiens, miEAA, miRTarBase mature

microRNAs (33):
- hsa-miR-548o-5p
- hsa-miR-548i
- hsa-miR-548ad-5p
- hsa-miR-548a-5p
- hsa-miR-548d-5p
- hsa-miR-1226-3p
- hsa-miR-548ak
- hsa-miR-548b-5p
- hsa-miR-548j-5p
- hsa-miR-548n
- hsa-miR-548ap-5p
- hsa-miR-125b-5p
- hsa-miR-193b-3p
- hsa-miR-548h-5p
- hsa-miR-548y
- hsa-miR-548au-5p
- hsa-miR-769-3p
- hsa-miR-548bb-5p
- hsa-miR-548ar-5p
- hsa-miR-122-5p
- hsa-miR-559
- hsa-miR-548am-5p
- hsa-miR-548ab
- hsa-miR-548as-5p
- hsa-miR-548c-5p
- hsa-miR-7856-5p
- hsa-miR-548ae-5p
- hsa-miR-525-3p
- hsa-miR-124-3p
- hsa-miR-3658
- hsa-miR-548w
- hsa-miR-548aq-5p
- hsa-miR-548ay-5p
